Organism: Homo sapiens
Source: Rat Genome Database disease ontology annotations
Evidence codes: IAGP association of genotype and phenotype

Genes annotated directly (1):
- FBXO31 (F-box protein 31): IAGP from OMIM; IAGP from ClinVar PMID:24623382; IAGP from ClinVar PMID:25741868

Disease: autosomal recessive intellectual developmental disorder 45
An autosomal recessive intellectual developmental disorder that has material basis in homozygous mutation in the FBXO31 gene on chromosome 16q24.
Identifier: DOID:0081209
Synonyms: FBXO31-RELATED CONDITION; INTELLECTUAL DISABILITY, AUTOSOMAL RECESSIVE 45; mental retardation, autosomal recessive 45; MRT45
Parent terms: is a autosomal recessive intellectual developmental disorder
